# Adenocarcinoma colon

Organism: Homo sapiens
Source: miEAA, MNDR precursor

microRNAs (4):
hsa-mir-18a, hsa-mir-193a, hsa-mir-203a, hsa-mir-21
